# galactosylceramidase activity

Organism: Mus musculus
Source: Gene Ontology annotations
Aspect: molecular function
Evidence codes: IBA biological aspect of ancestor; IDA direct assay; IEA electronic annotation; IMP mutant phenotype; ISO sequence orthology; ISS sequence or structural similarity

Catalysis of the reaction: D-galactosyl-N-acylsphingosine + H2O = D-galactose + N-acylsphingosine.

Genes annotated directly (4):
- Gba1 (glucosylceramidase beta 1): enables, IEA; ISS
- Galc (galactosylceramidase): enables, IDA PMID:11371512; IMP PMID:11371512; IMP PMID:11734583; IDA PMID:8769874; 3 more
- Lct (lactase): enables, ISO
- Gba2 (glucosidase beta 2): enables, IEA

Identifier: GO:0004336
Parent terms: is a glycosylceramidase activity
